basophil activation involved in immune response
Macaca mulatta, Gene Ontology annotations

A change in morphology and behavior of a basophil resulting from exposure to a cytokine, chemokine, soluble factor, or to (at least in mammals) an antigen which the basophil has specifically bound via IgE bound to Fc-epsilonRI receptors, leading to the initiation or perpetuation of an immune response.

Identifier: GO:0002276
Parent terms: is a leukocyte activation involved in immune response; is a basophil activation; part of myeloid cell activation involved in immune response
Aspect: biological process
Evidence codes: IBA biological aspect of ancestor; IEA electronic annotation

Genes annotated directly (2):
- ENPP3 (ectonucleotide pyrophosphatase/phosphodiesterase 3): involved in, IEA
- KARS1 (lysyl-tRNA synthetase 1): involved in, IBA; IEA
